Relations of Homo sapiens LINC00839 in curated interaction databases, through Pathway Commons

LINC00839 interacts with ADAMTS15 (BioGRID) [PMID 30631154]; AKAP13 (BioGRID) [PMID 30631154]; ALDH16A1 (BioGRID) [PMID 30631154]; APOL3 (BioGRID) [PMID 30631154]; BFSP1 (BioGRID) [PMID 30631154]; CALM1 (BioGRID) [PMID 30631154]; CALM2 (BioGRID) [PMID 30631154]; CALM3 (BioGRID) [PMID 30631154]; CC2D1B (BioGRID) [PMID 30631154]; CCDC168 (BioGRID) [PMID 30631154]; CCDC93 (BioGRID) [PMID 30631154]; CDC16 (BioGRID) [PMID 30631154]; CEP192 (BioGRID) [PMID 30631154]; CEP295NL (BioGRID) [PMID 30631154]; CHPF (BioGRID) [PMID 30631154]; CIZ1 (BioGRID) [PMID 30631154]; CLGN (BioGRID) [PMID 30631154]; CLPTM1 (BioGRID) [PMID 30631154]; COPB1 (BioGRID) [PMID 30631154]; DNAH10 (BioGRID) [PMID 30631154]; DPEP3 (BioGRID) [PMID 30631154]; EFL1 (BioGRID) [PMID 30631154]; EID2 (BioGRID) [PMID 30631154]; EMX1 (BioGRID) [PMID 30631154]; FAAP100 (BioGRID) [PMID 30631154].
LINC00839 interacts with FAM13B (BioGRID) [PMID 30631154]; FBXL5 (BioGRID) [PMID 30631154]; HAPLN4 (BioGRID) [PMID 30631154]; IQCN (BioGRID) [PMID 30631154]; IRX4 (BioGRID) [PMID 30631154]; JAKMIP2 (BioGRID) [PMID 30631154]; KLK14 (BioGRID) [PMID 30631154]; KRT1 (BioGRID) [PMID 30631154]; KRT6B (BioGRID) [PMID 30631154]; L1CAM (BioGRID) [PMID 30631154]; MEX3A (BioGRID) [PMID 30631154]; MEX3B (BioGRID) [PMID 30631154]; MEX3C (BioGRID) [PMID 30631154]; MEX3D (BioGRID) [PMID 30631154]; MICAL2 (BioGRID) [PMID 30631154]; MYO7A (BioGRID) [PMID 30631154]; NDUFA2 (BioGRID) [PMID 30631154]; NOC4L (BioGRID) [PMID 30631154]; NOTCH3 (BioGRID) [PMID 30631154]; NVL (BioGRID) [PMID 30631154]; OS9 (BioGRID) [PMID 30631154]; P4HB (BioGRID) [PMID 30631154]; PABPN1 (BioGRID) [PMID 30631154]; PALM3 (BioGRID) [PMID 30631154]; PARP6 (BioGRID) [PMID 30631154].
LINC00839 interacts with PHACTR1 (BioGRID) [PMID 30631154]; PKD1L2 (BioGRID) [PMID 30631154]; PLOD3 (BioGRID) [PMID 30631154]; PNPLA3 (BioGRID) [PMID 30631154]; POMT2 (BioGRID) [PMID 30631154]; PRSS1 (BioGRID) [PMID 30631154]; PRSS3 (BioGRID) [PMID 30631154]; PTBP1 (BioGRID) [PMID 30631154]; PTEN (BioGRID) [PMID 30631154]; PTPRA (BioGRID) [PMID 30631154]; QSOX2 (BioGRID) [PMID 30631154]; RAPGEF6 (BioGRID) [PMID 30631154]; RIF1 (BioGRID) [PMID 30631154]; RPLP2 (BioGRID) [PMID 30631154]; RPTOR (BioGRID) [PMID 30631154]; RYR2 (BioGRID) [PMID 30631154]; SEMA4D (BioGRID) [PMID 30631154]; SEPTIN12 (BioGRID) [PMID 30631154]; SEPTIN9 (BioGRID) [PMID 30631154]; SERHL2 (BioGRID) [PMID 30631154]; SLC7A14 (BioGRID) [PMID 30631154]; SOWAHB (BioGRID) [PMID 30631154]; SREBF2 (BioGRID) [PMID 30631154]; SYNE1 (BioGRID) [PMID 30631154]; SYNE2 (BioGRID) [PMID 30631154].
LINC00839 interacts with SYNE3 (BioGRID) [PMID 30631154]; TAS1R3 (BioGRID) [PMID 30631154]; TCF24 (BioGRID) [PMID 30631154]; TMC4 (BioGRID) [PMID 30631154]; TRO (BioGRID) [PMID 30631154]; UBE2S (BioGRID) [PMID 30631154]; VANGL1 (BioGRID) [PMID 30631154]; YAP1 (BioGRID) [PMID 30631154]; YIPF1 (BioGRID) [PMID 30631154]; ZFPL1 (BioGRID) [PMID 30631154].